# nucleosome disassembly

Organism: Sus scrofa
Source: Gene Ontology annotations
Aspect: biological process
Evidence codes: IBA biological aspect of ancestor; IEA electronic annotation; ISS sequence or structural similarity

The controlled breakdown of nucleosomes, the beadlike structural units of eukaryotic chromatin composed of histones and DNA.

Genes annotated directly (3):
- ATAD2 (ATPase family AAA domain containing 2): involved in, IBA
- ATAD2B (ATPase family AAA domain containing 2B): involved in, IBA
- TNP1 (transition protein 1): involved in, ISS; IEA

Genes annotated directly: involved in, IEA (5):
GRWD1 H2AC25 MPO SSRP1 SUPT16H

Identifier: GO:0006337
Parent terms: is a protein-DNA complex disassembly; is a nucleosome organization
